piperidine-4-sulphonic acid
Homo sapiens, Probes & Drugs

Targets (17):
- GABRR1 (gamma-aminobutyric acid type A receptor subunit rho1): antagonist
- NFKB1 (nuclear factor kappa B subunit 1): biochemical pActivity 4.9
- LMNA (lamin A/C): biochemical pActivity 4.93
- GABRA1 (gamma-aminobutyric acid type A receptor subunit alpha1): agonist; biochemical pActivity 7.04
- CYP3A4 (cytochrome P450 family 3 subfamily A member 4): biochemical pActivity 5.7
- CHRM1 (cholinergic receptor muscarinic 1): biochemical pActivity 7.0
- GABRR2 (gamma-aminobutyric acid type A receptor subunit rho2): antagonist
- GABRG2 (gamma-aminobutyric acid type A receptor subunit gamma2): biochemical pActivity 4.7
- NFO: biochemical pActivity 5.1
- GABRA3 (gamma-aminobutyric acid type A receptor subunit alpha3): agonist; biochemical pActivity 6.97
- GABRA6 (gamma-aminobutyric acid type A receptor subunit alpha6): biochemical pActivity 4.7
- TSHR (thyroid stimulating hormone receptor): biochemical pActivity 5.2
- GABRB3 (gamma-aminobutyric acid type A receptor subunit beta3): biochemical pActivity 4.7
- GABRA4 (gamma-aminobutyric acid type A receptor subunit alpha4): agonist
- GABRA5 (gamma-aminobutyric acid type A receptor subunit alpha5): agonist; biochemical pActivity 7.23
- GABRA2 (gamma-aminobutyric acid type A receptor subunit alpha2): agonist; biochemical pActivity 7.01
- GABRR3 (gamma-aminobutyric acid type A receptor subunit rho3): antagonist
